Gene list: TAF5L
Species: Homo sapiens
Database: Enrichr library BioPlex 2017
Set type: proteins that physically interact with the named protein or belong to its complex
Resource: http://bioplex.hms.harvard.edu/

Genes (15):
- TADA1 (transcriptional adaptor 1)
- MYCL (MYCL proto-oncogene, bHLH transcription factor)
- TAF9B (TATA-box binding protein associated factor 9b)
- ALOX15B (arachidonate 15-lipoxygenase type B)
- TUBB3 (tubulin beta 3 class III)
- TUBB8 (tubulin beta 8 class VIII)
- SERPINB2 (serpin family B member 2)
- SGF29 (SAGA complex associated factor 29)
- ATXN7L3 (ataxin 7 like 3)
- TADA3 (transcriptional adaptor 3)
- PCDH20 (protocadherin 20)
- FOXR2 (forkhead box R2)
- TADA2B (transcriptional adaptor 2B)
- TAF6L (TATA-box binding protein associated factor 6 like)
- PLAC1 (placenta associated 1)
